Organism: Homo sapiens
Source: CellMarker 2.0
Tissue: Lung
Condition: Lung Adenocarcinoma

Marker genes (5):
- CD68 (CD68 molecule): experiment (PMID 34663877)
- JCHAIN (joining chain of multimeric IgA and IgM): experiment (PMID 34663877)
- KIT (KIT proto-oncogene, receptor tyrosine kinase): experiment (PMID 34663877)
- MS4A1 (membrane spanning 4-domains A1): experiment (PMID 34663877)
- PTPRC (protein tyrosine phosphatase receptor type C): experiment (PMID 34663877)

Cell type: Immune cell, Lung, Lung Adenocarcinoma
Cell Ontology: CL:0000738
Papers: Single-cell RNA sequencing reveals distinct tumor microenvironmental patterns in lung adenocarcinoma. Oncogene 2021 (PMID 34663877)
